Organism: Homo sapiens
Source: DGIdb

Targets (22):
- ADRA1A (adrenoceptor alpha 1A): inhibitor; GuideToPharmacology
- ADRA1B (adrenoceptor alpha 1B): inhibitor; GuideToPharmacology
- ADRA1D (adrenoceptor alpha 1D): inhibitor; GuideToPharmacology
- AR (androgen receptor): DTC
- CBX1 (chromobox 1): DTC
- CYP2D6 (cytochrome P450 family 2 subfamily D member 6 (gene/pseudogene)): DTC
- GMNN (geminin DNA replication inhibitor): DTC
- HTR1A (5-hydroxytryptamine receptor 1A): inhibitor; GuideToPharmacology
- HTR1B (5-hydroxytryptamine receptor 1B): inhibitor; GuideToPharmacology
- HTR1D (5-hydroxytryptamine receptor 1D): inhibitor; GuideToPharmacology
- HTR2A (5-hydroxytryptamine receptor 2A): inhibitor; GuideToPharmacology
- HTR2B (5-hydroxytryptamine receptor 2B): inhibitor; GuideToPharmacology
- HTR2C (5-hydroxytryptamine receptor 2C): inhibitor; GuideToPharmacology
- HTR5A (5-hydroxytryptamine receptor 5A): inhibitor; GuideToPharmacology
- HTR6 (5-hydroxytryptamine receptor 6): inhibitor; GuideToPharmacology
- HTR7 (5-hydroxytryptamine receptor 7): inhibitor; GuideToPharmacology
- KCNH2 (potassium voltage-gated channel subfamily H member 2): DTC
- MPHOSPH8 (M-phase phosphoprotein 8): DTC
- MTOR (mechanistic target of rapamycin kinase): DTC
- NFKB1 (nuclear factor kappa B subunit 1): DTC
- TAS2R20 (taste 2 receptor member 20): agonist; GuideToPharmacology
- VDR (vitamin D receptor): DTC

Compound: RITANSERIN
